microRNA set: DNPH1
Species: Homo sapiens
Database: miEAA, miRTarBase mature

microRNAs (1):
hsa-miR-92a-3p
